Compound: DDP-38003 dihydrochloride
Species: Homo sapiens
Database: Probes & Drugs

Targets (5):
- KDM1B (lysine demethylase 1B): biochemical pActivity 4.38
- KDM1A (lysine demethylase 1A): biochemical pActivity 6.9
- MAOB (monoamine oxidase B): biochemical pActivity 4.08
- MAOA (monoamine oxidase A): biochemical pActivity 6.34
- RCOR1 (REST corepressor 1): biochemical pActivity 6.9
